Organism: Saccharomyces cerevisiae S288C
Source: Alliance of Genome Resources disease annotations
Evidence codes: IEA electronic annotation

Associated genes (1):
- CCH1 (calcium channel protein CCH1): implicated via orthology, IEA based on CACNA1F (Hsa)

Disease: Aland Island eye disease
An eye disease characterized by fundus hypopigmentation, decreased visual acuity, nystagmus, astigmatism, myopia and defective darkness adaptation and has material basis in mutation in the CACNA1F gene.
Identifier: DOID:0050630
Synonyms: AIED; Forsius-Eriksson syndrome; Forsius-Eriksson type ocular albinism; ocular albinism, type II
Parent terms: is a X-linked recessive disease; is a retinal disease; is a Albinism
